Tbx5
Mus musculus, miEAA, TransmiR Transcription factors precursor

microRNAs (16):
mmu-mir-335, mmu-mir-6384, mmu-mir-12197, mmu-mir-30e, mmu-mir-1942, mmu-mir-218-1, mmu-mir-5133, mmu-mir-717, mmu-mir-678, mmu-mir-6999, mmu-mir-3064, mmu-mir-101c, mmu-mir-146b, mmu-mir-615, mmu-mir-30c-1, mmu-mir-719
